# FOXF1 (forkhead box F1)

Organism: Homo sapiens
Source: RegNetwork

Targets (2):
- CDH1 (cadherin 1)
- GH2 (growth hormone 2)
